Organism: Homo sapiens
Source: Harmonizome dataset HMDB Metabolites of Enzymes
Set type: metabolite
Association: protein-metabolite associations by manual literature curation
Measurement: association by literature curation

Genes (42):
- ABHD4 (abhydrolase domain containing 4, N-acyl phospholipase B)
- ATP10A (ATPase phospholipid transporting 10A (putative))
- ATP10B (ATPase phospholipid transporting 10B (putative))
- ATP10D (ATPase phospholipid transporting 10D (putative))
- ATP11A (ATPase phospholipid transporting 11A)
- ATP11B (ATPase phospholipid transporting 11B (putative))
- ATP11C (ATPase phospholipid transporting 11C (ATP11C blood group))
- ATP8A1 (ATPase phospholipid transporting 8A1)
- ATP8A2 (ATPase phospholipid transporting 8A2)
- ATP8B1 (ATPase phospholipid transporting 8B1)
- ATP8B2 (ATPase phospholipid transporting 8B2)
- ATP8B3 (ATPase phospholipid transporting 8B3)
- ATP8B4 (ATPase phospholipid transporting 8B4 (putative))
- ATP9A (ATPase phospholipid transporting 9A)
- CEPT1 (choline/ethanolamine phosphotransferase 1)
- NAPEPLD (N-acyl phosphatidylethanolamine phospholipase D)
- PEBP1 (phosphatidylethanolamine binding protein 1)
- PEBP4 (phosphatidylethanolamine binding protein 4)
- PEMT (phosphatidylethanolamine N-methyltransferase)
- PISD (phosphatidylserine decarboxylase)
- PLA2G10 (phospholipase A2 group X)
- PLA2G12B (phospholipase A2 group XIIB)
- PLA2G1B (phospholipase A2 group IB)
- PLA2G2D (phospholipase A2 group IID)
- PLA2G2E (phospholipase A2 group IIE)
- PLA2G2F (phospholipase A2 group IIF)
- PLA2G3 (phospholipase A2 group III)
- PLA2G4A (phospholipase A2 group IVA)
- PLA2G4B (phospholipase A2 group IVB)
- PLA2G5 (phospholipase A2 group V)
- PLA2G6 (phospholipase A2 group VI)
- PLD1 (phospholipase D1)
- PLD2 (phospholipase D2)
- PLD3 (phospholipase D family member 3)
- PLD4 (phospholipase D family member 4)
- PLSCR1 (phospholipid scramblase 1)
- PLSCR2 (phospholipid scramblase 2)
- PLSCR3 (phospholipid scramblase 3)
- PLSCR4 (phospholipid scramblase 4)
- PLSCR5 (phospholipid scramblase family member 5)
- PLTP (phospholipid transfer protein)
- SELENOI (selenoprotein I)

Gene set: PE(20:2(11Z,14Z)/20:4(5Z,8Z,11Z,14Z))
Link: http://www.hmdb.ca/metabolites/HMDB09300
